Transcription factor: ZNF266 (zinc finger protein 266)
Species: Homo sapiens
Database: ChEA3 tissue library, adipose
Content: genes co-expressed with the factor in samples of this tissue

Co-expressed genes (300):
ARGLU1, ZNF700, NEK3, SRSF11, ZMAT1, ZNF224, PRPF3, LUC7L3, ANKRD29, WSB1, ZNF83, N4BP2L1, ANKRD10, TIA1, AHSA2P, AMY2B, RBM5, LUC7L2, FYRD1, RRN3P1, PNISR, USPL1, GATAD1, CRYGS, PCMTD2,
DMTF1, DDX17, EZH1, RNF146, THOC1, RIMKLB, ANAPC4, SRSF5, GOLGA8A, STX16, FNBP4, ZNF182, SUN1, CCDC191, AGO4, SLC25A27, KHDC4, CLK1, GOLGA8J, ZBTB14, SF3B1, NLRP1, CALCOCO2, DDX42, SH3BGRL2,
C6orf141, ZRANB2, ATG14, GIMAP5, GOLGA6L5P, NR2C1, SPARCL1, IKBKB, TARBP1, GOLGA8N, NKTR, DPY19L2, CDK5RAP3, RBM6, RP11-693N9.2, ADGRL4, CREBZF, RBM26, ADGRF5, CWC25, CD46, RP13-104F24.1, ERCC5, ERMARD, GIMAP8,
PRPF38B, USP4, ZNF251, GIMAP6, ZNF33A, MTUS1, MSL3, IRAG2, TMEM150C, FBXO3, GOLGA8B, AIF1L, MYCT1, CARD8, HLA-E, ZDHHC17, PPP4R1L, OGA, KLHL3, RBM17, AC069282.6, TXNIP, HNRNPH1, PECAM1, TMEM50B,
RNPC3, RP11-488L18.4, CYYR1, UACA, RSRP1, ZNF204P, ZNF662, GIMAP2, PAN2, TRIM52, GPRASP1, CD300LG, POLI, GMFG, APOL3, PHF11, EFCAB14, MSS51, SENP7, PNN, GIMAP7, PHC1, CRBN, PLEKHH2, KLHL14,
PPWD1, ZMYM6, PABIR2, BTNL9, PARM1, PHF10, FAM107B, ADAT2, CCDC82, SELENOP, YTHDC1, A2M, LDB2, HNRNPDL, CCNT2, KLF8, GNRH1, MFSD8, TTC14, CDRT4, ZNF326, LPAR6, SFPQ, SAP30L, LIMA1,
ZNF10, RGL4, MT-ND1, DPY19L2P1, HMGB1, CCL14, LRCH1, TENT2, REV1, LRRC70, OGT, CTD-2224J9.8, NHLRC3, TTC32, EMCN, POGZ, CCDC14, ZDHHC6, CCDC68, FLI1, CEP57, TTLL3, ENPP4, IFNGR1, TM4SF18,
UPF3A, FRA10AC1, HSD17B11, PLEKHF2, NOSTRIN, RP11-517P14.7, LY6G5B, FAM13C, ZNF449, PAXBP1, SEC31B, CFAP44, RCOR3, HNRNPH3, CENATAC, DYNC1LI2, CCDC39, RSRC2, KLF11, TEK, ZNF84, PRP4K, AFDN, CEP95, TENM1,
EIF4E3, RP11-278C7.1, GPR160, TMEM273, ABCA11P, DSC2, IMPG1, RBM39, CSDE1, MFNG, IQCB1, PRKCH, GAB3, FOXJ3, MYSM1, RBM25, CLIC2, HP1BP3, ZNF25, UPF3B, NDRG2, MTF2, KLHDC1, CD34, RP11-521C10.1,
MSANTD2, TBC1D15, DGKE, S1PR1, DDHD2, ERG, LRRC39, ARHGAP19, CNTNAP3B, STAT5B, RBM3, TAL1, ABLIM1, ABCA5, SKAP2, KHNYN, ZNF514, CASP10, FCHO2, TNFSF10, NOVA1, HBP1, JAM2, BTN3A1, NR1D2,
GSAP, DSG2, MYO5C, TRMT13, FGL2, VIP, MT-CO1, ZNF211, AQP7, ACCS, EPB41L2, HNMT, RGPD6, KRABD4, CEACAM21, GPCPD1, KDM3A, COG1, PTPN18, U2SURP, FANCL, FBXL3, CEBPG, PEX1, ARHGEF7,
HCLS1, CYP4X1, CHKB, IST1, SLC60A1, AP1S2, SLC6A16, IKZF5, ETS1, CREBL2, SNX1, SNX5, CDC16, HARS2, INTS3, RCSD1, TRAF1, KBTBD2, PDCL3P4, VAMP4, PCMTD1, RP11-311P8.2, SEPSECS, CXorf38, OSBPL9
